Relations of Homo sapiens NAV2 in curated interaction databases, through Pathway Commons

NAV2 interacts with ADAT2 (IntAct/BioGRID) [PMID 25416956]; APC (IntAct/BioGRID) [PMID 20936779]; CDH1 (BioGRID) [PMID 25468996]; CFAP58 (IntAct/BioGRID) [PMID 25416956]; CHMP4C (BioGRID) [PMID 31586073]; CUL4A (BioGRID) [PMID 30945288]; HDAC6 (BioGRID) [PMID 23703321]; HRAS (BioGRID) [PMID 30639242]; ING4 (IntAct/BioGRID) [PMID 25416956]; ING5 (IntAct/BioGRID/HPRD) [PMID 16189514, 25416956, 33961781]; KIF20A (BioGRID) [PMID 31586073]; KRAS (BioGRID) [PMID 30639242]; KXD1 (BioGRID) [PMID 33961781]; MAPRE1 (BioGRID) [PMID 25065758]; MAPRE3 (BioGRID) [PMID 34079125]; MKI67 (IntAct/BioGRID) [PMID 30021884]; MORF4L1 (IntAct/BioGRID) [PMID 25416956]; MYC (IntAct) [PMID 21150319]; NAV3 (BioGRID) [PMID 33961781]; NRAS (BioGRID) [PMID 30639242]; PIAS2 (IntAct/BioGRID/HPRD) [PMID 16189514, 25416956]; PPP1R9B (BioGRID) [PMID 34591612]; PRPF3 (BioGRID) [PMID 25910212]; PSTPIP1 (BioGRID) [PMID 26871637]; RBM15 (IntAct/BioGRID) [PMID 25416956, 31515488].
NAV2 interacts with RBM15B (IntAct/BioGRID) [PMID 25416956]; RRAS (HPRD) [PMID 15031288]; SFN (IntAct/BioGRID) [PMID 36931259]; SOX2 (BioGRID) [PMID 34732716]; TOP3B (BioGRID) [PMID 35748872]; TRIO (BioGRID) [PMID 25065758]; VIRMA (BioGRID) [PMID 29507755]; YWHAB (IntAct/BioGRID) [PMID 36931259]; YWHAE (IntAct/BioGRID) [PMID 35271311, 36931259]; YWHAG (IntAct/BioGRID) [PMID 36931259]; YWHAH (IntAct/BioGRID) [PMID 36931259]; YWHAQ (IntAct/BioGRID) [PMID 36931259]; YWHAZ (IntAct/BioGRID) [PMID 35271311, 36931259]; ZRANB1 (BioGRID) [PMID 35944360].